# Fat digestion and absorption

Organism: Mus musculus
Source: miEAA, KEGG mature

microRNAs (50):
mmu-miR-706, mmu-miR-1971, mmu-miR-150-5p, mmu-miR-149-5p, mmu-miR-380-3p, mmu-miR-709, mmu-miR-181a-5p, mmu-miR-1981-5p, mmu-miR-1195, mmu-miR-302d-3p, mmu-miR-5127, mmu-miR-425-5p, mmu-miR-3087-3p, mmu-miR-3470b, mmu-miR-201-5p, mmu-miR-665-3p, mmu-miR-33-3p, mmu-miR-15a-5p, mmu-miR-223-3p, mmu-miR-467f, mmu-miR-294-3p, mmu-miR-297a-5p, mmu-miR-669m-3p, mmu-miR-19b-3p, mmu-miR-33-5p,
mmu-miR-144-3p, mmu-miR-26a-5p, mmu-miR-5125, mmu-miR-122-5p, mmu-miR-295-3p, mmu-miR-804, mmu-miR-124-3p, mmu-miR-539-3p, mmu-miR-17-5p, mmu-miR-302b-3p, mmu-miR-340-5p, mmu-miR-9-5p, mmu-miR-3082-5p, mmu-miR-16-5p, mmu-miR-3089-5p, mmu-miR-758-3p, mmu-miR-302a-3p, mmu-miR-381-3p, mmu-miR-301b-3p, mmu-miR-105, mmu-miR-3110-5p, mmu-miR-127-3p, mmu-miR-291a-3p, mmu-miR-29a-3p, mmu-miR-669b-5p
